Organism: Homo sapiens
Source: GeneSigDB
Tissue: Leukemia
Study organism: Human
Platform: affy_U133A
Source paper: PMID 18722011, SuppTable2e1

Genes (11):
AP1G1, AP1S2, ATG2A, ATP2C1, HSPA14, IGF2R, KPNA3, NUP54, RAB1A, STX7, TRAPPC4

Signature: Leukemia_Sanchez-Guijo08_12genes
SuppTable2e Genes related to union/transport of proteins or molecules
